Organism: Homo sapiens
Source: Harmonizome dataset Pathway Commons Protein-Protein Interactions
Set type: interacting protein
Association: protein-protein associations from low-throughput or high-throughput protein-protein interaction data
Measurement: association by data aggregation

Genes (23):
- PTPRZ1 (protein tyrosine phosphatase receptor type Z1)
- ALK (ALK receptor tyrosine kinase)
- TUBB2B (tubulin beta 2B class IIb)
- NID2 (nidogen 2)
- LRP1 (LDL receptor related protein 1)
- ACTG1 (actin gamma 1)
- TGM1 (transglutaminase 1)
- STAT1 (signal transducer and activator of transcription 1)
- JAK2 (Janus kinase 2)
- NCAM1 (neural cell adhesion molecule 1)
- TSPAN1 (tetraspanin 1)
- NUCLEOLIN (nucleolin multifunctional protein)
- SDC1 (syndecan 1)
- JAK1 (Janus kinase 1)
- RPL18A (ribosomal protein L18a)
- LRP2 (LDL receptor related protein 2)
- SDC3 (syndecan 3)
- SRPK2 (SRSF protein kinase 2)
- TUBA1A (tubulin alpha 1a)
- MAPK6 (mitogen-activated protein kinase 6)
- NID1 (nidogen 1)
- UBQLN4 (ubiquilin 4)
- SDC4 (syndecan 4)

Gene set: MDK
midkine (neurite growth-promoting factor 2). This gene encodes a member of a small family of secreted growth factors that binds heparin and responds to retinoic acid. The encoded protein promotes cell growth, migration, and angiogenesis, in particular during tumorigenesis. This gene has been targeted as a therapeutic for a variety of different disorders. Alternatively spliced transcript variants encoding multiple isoforms have been observed. [provided by RefSeq, Jul 2012] (NCBI Entrez Gene Database, 4192)
Link: http://www.ncbi.nlm.nih.gov/gene/4192
